Organism: Rattus norvegicus
Source: miEAA, GO Annotations indirect mature

microRNAs (25):
- rno-let-7a-5p
- rno-let-7b-5p
- rno-let-7c-5p
- rno-let-7d-3p
- rno-let-7d-5p
- rno-let-7i-5p
- rno-miR-129-5p
- rno-miR-132-3p
- rno-miR-138-5p
- rno-miR-144-3p
- rno-miR-145-5p
- rno-miR-185-5p
- rno-miR-21-3p
- rno-miR-21-5p
- rno-miR-212-3p
- rno-miR-216a-5p
- rno-miR-223-3p
- rno-miR-26a-5p
- rno-miR-26b-5p
- rno-miR-320-3p
- rno-miR-351-5p
- rno-miR-378a-5p
- rno-miR-382-5p
- rno-miR-92a-3p
- rno-miR-9a-3p

microRNA set: response to zinc ion (GO:0010043)
